Phenotype: resistance to N-ethylmaleimide
Species: Schizosaccharomyces pombe
Database: PomBase single-locus phenotype annotations
Description: An increased chemical resistance phenotype observed in the vegetative growth phase of the life cycle in which cells grow in the presence of a higher concentration of N-ethylmaleimide than normal.
Identifier: FYPO:0000766
Synonyms: resistance to N-ethylmaleimide during vegetative growth; resistant to N-ethylmaleimide
Parent terms: is a increased resistance to chemical during vegetative growth

Genes whose perturbation gives this phenotype (1):
- crm1 (karyopherin/importin beta family nuclear export signal receptor Crm1): crm1-K1 (amino_acid_mutation, microscopy) PMID:10430904
